Disease: Pericytic Neoplasm
Species: Homo sapiens
Database: DisGeNET, all sources
UMLS: C1335392
Class: Neoplastic Process

Score below 0.1, mostly text-mined (11):
AQP9, CD44, GZMB, IGF1, CXCL8, MMP2, MMP9, SLC2A1, NR2E1, VEGFA, NES
